Organism: Rattus norvegicus
Source: Gene Ontology annotations
Aspect: biological process
Evidence codes: IC inferred by curator; IDA direct assay; IEA electronic annotation; ISO sequence orthology; TAS traceable author statement

Genes annotated directly (7):
- Atp2a2 (ATPase sarcoplasmic/endoplasmic reticulum Ca2+ transporting 2): involved in, IDA PMID:9851937; ISO
- Atp1a2 (ATPase Na+/K+ transporting subunit alpha 2): involved in, IC PMID:17442282
- Camk2d (calcium/calmodulin-dependent protein kinase II delta): involved in, IDA (occurs in cardiac ventricle) PMID:12676814
- P2rx4 (purinergic receptor P2X 4): involved in, ISO
- Atp1a1 (ATPase Na+/K+ transporting subunit alpha 1): involved in, TAS PMID:17442282
- Pde5a (phosphodiesterase 5A): involved in, ISO
- Gsn (gelsolin): involved in, ISO

Genes annotated directly: involved in, IEA; ISO (4):
Atp1b1, Rgs2, Pik3ca, Kcnj2

GO term: relaxation of cardiac muscle
The process in which the extent of cardiac muscle contraction is reduced.
Identifier: GO:0055119
Parent terms: is a relaxation of muscle
